regulation of opsonization (GO:1903027)
Homo sapiens, miEAA, GO Annotations indirect mature

microRNAs (2):
- hsa-miR-142-3p
- hsa-miR-124-3p
